# MDC1

Organism: Homo sapiens
Source: Harmonizome dataset Pathway Commons Protein-Protein Interactions
Set type: interacting protein
Association: protein-protein associations from low-throughput or high-throughput protein-protein interaction data
Measurement: association by data aggregation

mediator of DNA-damage checkpoint 1. The protein encoded by this gene contains an N-terminal forkhead domain, two BRCA1 C-terminal (BRCT) motifs and a central domain with 13 repetitions of an approximately 41-amino acid sequence. The encoded protein is required to activate the intra-S phase and G2/M phase cell cycle checkpoints in response to DNA damage. This nuclear protein interacts with phosphorylated histone H2AX near sites of DNA double-strand breaks through its BRCT motifs, and facilitates recruitment of the ATM kinase and meiotic recombination 11 protein complex to DNA damage foci. [provided by RefSeq, Jul 2008] (NCBI Entrez Gene Database, 9656)

Genes (259):
ABCD3, ABRAXAS1, AMFR, ANAPC1, ANAPC10, ANAPC16, ANAPC2, ANAPC4, ANAPC5, ANAPC7, APEX1, ARID1A, ARID2, ATM, ATP2A2, ATR, ATXN2, AUP1, BABAM1, BABAM2, BANF1, BARD1, BIRC5, BRCA1, BRCC3,
BRD7, BTAF1, CABIN1, CAPZA1, CAPZB, CASP3, CBX3, CCNA2, CCNB1, CDC16, CDC20, CDC23, CDC27, CDC5L, CDK2, CDKN2AIP, CHAMP1, CHCHD3, CHEK1, CHEK2, CHRAC1, CKAP5, CLOCK, CLU, COPE,
COPS5, CPSF2, CPSF3, CPSF4, CPSF6, CREBBP, CSNK2A1, CSRP2, CTBP1, CTCF, DCLRE1C, DDX39B, DEPDC1B, DNTTIP1, DTX2, EED, EHMT1, EHMT2, ELAVL1, EMD, ENO1, EP300, EPS8, ESRRA, EXOSC2,
EXOSC8, FANCD2, FLNA, FLNB, FZR1, GATA4, GTF2I, H2AX, HDAC1, HDAC10, HDAC2, HDAC8, HERC2, HINFP, HMBOX1, HMGB1, HMGB2, HMGB3, HNRNPC, HNRNPUL2, HPF1, HSPA1B, IMMT, INO80E, JMJD1C,
KPNB1, LAS1L, LMNA, LPCAT1, LSM12, LYAR, MBD2, MCPH1, MDM2, METTL17, MICAL3, MIDEAS, MKI67, MPG, MRE11, MTA3, MTCL3, MYH14, MYL12A, MYO1D, NAV3, NBN, NDUFA10, NFATC2, NFIA,
NFIC, NGEF, NR2F1, NR2F2, NR2F6, NSD2, NUCLEOLIN, NUMA1, OSBPL8, PAF1, PARP2, PAXIP1, PCNA, PDHB, PDZD11, PELO, PGAM5, PHB2, PHGDH, PIAS1, PIAS4, PKNOX1, PLRG1, POGZ, POLE2,
POLR2A, POLR2B, POLR2C, POLR2E, PPP1CA, PPP2CA, PPP4C, PPP6R3, PRDM16, PRIM1, PRKDC, PRKRA, PSMD4, PYCR1, PYCR2, RACK1, RAD50, RAD51, RADX, RAG1, RAI14, RAN, RBM17, RBM39, RECQL5,
RFC2, RFC4, RFC5, RMDN3, RNF4, RNF8, RPA1, RPA2, RPA3, RPL29, RPS27A, S100A8, SAP130, SEC61A1, SERBP1, SF3A1, SIN3B, SIRT7, SLC25A11, SLC25A22, SMARCB1, SMARCC2, SMARCE1, SMC1A, SMC3,
SMN2, SNRNP40, SNRPB, SP1, SP3, SRSF1, SRSF9, SSR1, STAT1, STAU1, SUMO1, SUMO2, SUPT6H, TAGLN2, TERF2, TERF2IP, TFAP4, TFCP2, TFCP2L1, THRAP3, THYN1, TINF2, TOPBP1, TP53, TP53BP1,
TPM1, TPM3, TRIM28, TRIP13, TSLIG2, TTF2, U2SURP, UBC, UBE2N, UBP1, UHRF2, UIMC1, USF2, USP28, VAMP5, VDAC1, VDAC2, VRK1, WDR18, WDR33, WIZ, WRN, XRCC5, XRCC6, YEATS2,
YWHAZ, ZBTB7A, ZBTB7B, ZHX3, ZNF251, ZNF335, ZNF462, ZNF768, ZZZ3

Link: http://www.ncbi.nlm.nih.gov/gene/9656
